# iron-sulfur cluster transfer complex

Organism: Aspergillus nidulans FGSC A4
Source: Gene Ontology annotations
Aspect: cellular component
Evidence codes: IBA biological aspect of ancestor

A protein complex capable of catalyzing the transfer of an iron-sulfur (Fe-S) cluster from one compound (donor) to another (acceptor), which may be a target protein or another Fe-S assembly complex. In humans, it consists of HSPA9, HSCB, GLRX5, ABCB7 and GFER.

Genes annotated directly (1):
- ANIA_01469 (J-type chaperone JAC1): part of, IBA

Identifier: GO:1990230
Synonyms: Fe-S cluster transfer complex
Parent terms: is a transferase complex
